abnormal plasma membrane phosphatidylserine distribution
Schizosaccharomyces pombe, PomBase single-locus phenotype annotations

A localization phenotype observed in the vegetative growth phase of the life cycle in which the distribution of phosphatidylserine in the plasma membrane is abnormal.

Identifier: FYPO:0006497
Synonyms: abnormal plasma membrane phosphatidylserine distribution during vegetative growth; abnormal plasma membrane PS distribution
Parent terms: is a abnormal membrane lipid distribution
Child terms with annotated genes: abnormal plasma membrane phosphatidylserine distribution resulting in decreased concentration at cell tip (2)

Genes whose perturbation gives this phenotype (6):
- cdc42 (Rho family GTPase Cdc42): cdc42-1625 (unknown, Not assayed or wild type, microscopy) PMID:27852900
- end4 (clathrin adaptor End4): end4delta (deletion, microscopy) PMID:27852900
- for3 (formin For3): for3delta (deletion, microscopy) PMID:27852900
- myo1 (myosin I myo1): myo1delta (deletion, microscopy) PMID:27852900
- orb6 (serine/threonine protein kinase Orb6): orb6-25 (unknown, Not assayed or wild type, microscopy) PMID:27852900
- sec8 (exocyst complex subunit Exo4): sec8-1 (partial_amino_acid_deletion, Not assayed or wild type, microscopy) PMID:27852900

Further genes annotated to more specific terms (2):
- tea1 (cell end marker Tea1)
- pom1 (DYRK family cell polarity protein kinase Pom1)
